# farnesal dehydrogenase (NAD+) activity

Organism: Bos taurus
Source: Gene Ontology annotations
Aspect: molecular function
Evidence codes: IEA electronic annotation

Catalysis of the reaction: (2E,6E)-farnesal + NAD+ + H2O = (2E,6E)-farnesoate + NADH + 2 H+.

Genes annotated directly (1):
- ALDH3A2 (aldehyde dehydrogenase 3 family member A2): enables, IEA

Identifier: GO:0120553
Parent terms: is a aldehyde dehydrogenase (NAD+) activity
